# TBK1 (TANK binding kinase 1)

Organism: Homo sapiens
Source: KEA3, STRING library
Content: functional partners from STRING

Associated proteins (1818):
A1BG-AS1, ABCA1, ABCB4, ABI1, ABI2, ABI3, ACAP2, ACP5, ACTA1, ACTB, ACTG1, ADA, ADAR, ADPGK, AFAP1, AGO2, AGRN, AHCY, AHCYL1, AHCYL2, AIF1, AIM2, AK2, AKR1C3, AKT1,
ALB, ALG1, ALG11, ALG1L1P, ALG1L2, ALG2, ALS2, AMBRA1, AMFR, AMH, ANKHD1, ANKRD17, ANKRD28, ANKRD44, ANKRD49, ANXA5, APAF1, APBA3, APBB1, APC, APC2, APOB, APOBEC3G, APOE, APP,
AQP1, ARF1, ARF3, ARF4, ARF5, ARF6, ARFGAP2, ARFGEF1, ARG1, ARHGAP17, ARL1, ARL10, ARL11, ARL13B, ARL14, ARL15, ARL16, ARL17A, ARL17B, ARL3, ARL4A, ARL4C, ARL4D, ARL5A, ARL5B,
ARL5C, ARL6, ARL8A, ARL8B, ARL9, ASB10, ASB13, ASCC3, ASNSD1, ATAD1, ATAD2B, ATF2, ATF3, ATF4, ATF6, ATG10, ATG101, ATG12, ATG13, ATG14, ATG16L1, ATG3, ATG4B, ATG4D, ATG5,
ATG7, ATG9A, ATM, ATN1, ATOH7, ATP11A, ATP1A1, ATP1A2, ATP1A4, ATP7A, ATR, ATXN2, ATXN2L, AXIN1, AXIN2, AXL, AZI2, BAALC, BACE1, BAD, BAG3, BARD1, BATF3, BAZ1A, BAZ2B,
BBOX1, BCL10, BCL2L1, BCL2L11, BCL3, BDKRB2, BDNF, BECN1, BHLHE40, BHLHE41, BIRC2, BIRC3, BIRC5, BIRC6, BIRC7, BLNK, BMP10, BMP15, BMP2, BMP3, BMP4, BMP5, BMP6, BMP7, BMP8A,
BMP8B, BNIP2, BNIP3, BNIP3L, BPTF, BRCA1, BRD3, BRD4, BST2, BTK, BTRC, BUB1B-PAK6, C12orf56, C1QBP, C2CD5, C8A, C8B, C9orf72, CA4, CAB39, CACNA1A, CACUL1, CALCOCO2, CALM1, CALM3,
CALR, CALU, CAMK2D, CAMP, CANX, CAPZA2, CARD10, CARD11, CARD14, CARD19, CARD9, CASK, CASKIN2, CASP1, CASP10, CASP2, CASP3, CASP4, CASP5, CASP7, CASP8, CASP9, CAT, CAV1, CAV2,
CBL, CBLB, CBLC, CC2D1A, CC2D1B, CCDC71, CCL11, CCL19, CCL2, CCL20, CCL3, CCL4, CCL5, CCL8, CCNA2, CCND1, CCNF, CCNJL, CCR2, CCR5, CCR7, CCR9, CD14, CD180, CD19,
CD2, CD209, CD247, CD27, CD274, CD28, CD300C, CD4, CD40, CD40LG, CD44, CD46, CD48, CD58, CD69, CD80, CD81, CD82, CD83, CD86, CD8A, CDC34, CDC37, CDC42, CDH1,
CDK1, CDK2, CDK4, CDK9, CDKN1A, CDKN1B, CDKN2A, CDKN2B, CDKN3, CERK, CERS1, CFAP410, CFAP97, CFL1, CFL2, CFLAR, CGAS, CH25H, CHCHD10, CHD4, CHEK1, CHKA, CHKB, CHMP2B, CHMP4B,
CHMP5, CHUK, CIITA, CISH, CITED2, CKAP5, CLEC14A, CLEC17A, CLEC2L, CLEC3B, CLEC4C, CLEC4E, CLEC7A, CLEC9A, CLIC6, CLINT1, CLIP4, CLK1, CLK3, CLK4, CLPB, CNGA1, CNPY3, COPB1, COPS5,
COPZ1, COPZ2, COQ10B, CORT, COX4I1, CPLANE2, CPSF4, CPSF6, CREB1, CREBBP, CRK, CRKL, CSF1, CSF1R, CSF2, CSF3, CSNK1G3, CSNK2B, CSTB, CTLA4, CTNNB1, CTNNBL1, CTSB, CTSL, CTTN,
CTTNBP2, CUL1, CUL2, CUL3, CUL5, CXCL1, CXCL10, CXCL11, CXCL2, CXCL5, CXCL8, CXCL9, CXCR3, CXCR4, CXCR5, CXXC1, CYBB, CYCS, CYLD, CYP1B1, CYTIP, DAB1, DAB2, DCAF1, DCP2,
DCTN1, DDX1, DDX10, DDX18, DDX20, DDX21, DDX24, DDX31, DDX39A, DDX39B, DDX3X, DDX41, DDX5, DDX55, DDX56, DDX6, DDX60, DEAF1, DECR1, DERL1, DERL2, DERL3, DHX15, DHX29, DHX33,
DHX36, DHX58, DHX8, DHX9, DIABLO, DICER1, DIRAS1, DIRAS2, DIRAS3, DIS3L2, DLG1, DLG2, DLG3, DLG4, DLG5, DMC1, DNAJC27, DNM1L, DNM2, DNMT1, DOK1, DOK2, DOK3, DOK4, DOK5,
DOK6, DOK7, DPM1, DSTN, DTX4, DUSP1, DUSP10, DUSP12, DUSP4, DUSP6, DUSP7, DVL1, DVL2, DVL3, DYNC1H1, DYNLL1, DYNLL2, DYRK2, E2F2, E2F3, ECSIT, EDA, EDA2R, EDAR, EDARADD,
EDN1, EEA1, EEF1A1, EEF1A2, EFCAB7, EFNA1, EFNA2, EFNA3, EFNA4, EFNA5, EFNB1, EFNB2, EFNB3, EFR3A, EFTUD2, EGF, EGFLAM, EGFR, EHF, EIF2AK2, EIF2AK3, EIF2AK4, EIF4A1, EIF4A2, EIF4B,
EIF4E, EIF4EBP1, EIF4EBP2, EIF4G1, EIF4G2, EIF4G3, ELF1, ELF3, ELF4, ELOC, EP300, EPO, EPOR, EPS15, ERAS, ERBB2, ERBB3, ERBIN, ERC1, ERH, ERLEC1, ESPN, ESR1, ESX1, ETNK1,
ETNK2, EXO1, EXOC1, EXOC2, EXOC3, EXOC4, EXOC7, EXOC8, EYA3, EYA4, EYS, FADD, FAF1, FAM174C, FAM76B, FAS, FASLG, FAU, FBXO42, FBXW11, FCSK, FDPS, FEM1C, FEV, FGF3,
FGFR1, FHL2, FIG4, FKBP10, FKBP11, FKBP14, FKBP15, FKBP1A, FKBP1B, FKBP1C, FKBP2, FKBP3, FKBP4, FKBP5, FKBP6, FKBP7, FKBP8, FKBP9, FLII, FLT1, FLT3, FLT4, FMN1, FMNL1, FMR1,
FN1, FNDC3B, FOS, FOSL1, FOXC1, FOXO1, FOXO3, FOXP3, FPR2, FRAT1, FRAT2, FRMPD2, FRS2, FRS3, FUNDC1, FURIN, FUS, FXR1, FXR2, FYB1, FYCO1, G3BP1, GABARAP, GABARAPL1, GABARAPL2,
GABRE, GADD45B, GAK, GALC, GAPDH, GAPVD1, GAS7, GATA1, GATA2, GATA3, GBP1, GBP7, GDF1, GDF10, GDF11, GDF15, GDF2, GDF3, GDF5, GDF6, GDF7, GDF9, GEM, GGA1, GLE1,
GLI3, GLMN, GNAI3, GNB5, GOLPH3, GOPC, GPN2, GPR183, GRAP, GRAP2, GRAPL, GRB2, GRID2IP, GRIP1, GRIP2, GRK1, GRK2, GRK3, GRK4, GRK5, GRK6, GRK7, GRN, GSK3B, GSKIP,
GSPT1, GTF2A1, GTF2E2, GTF2H1, GTF3A, GTF3C3, GTPBP4, GUK1, GXYLT1, GYS1, GYS2, GZMB, GZMM, H2AX, H3-3A, H3-3B, H3-7, HACE1, HBS1L, HDAC1, HDAC6, HELZ2, HERC2, HERC5, HERC6,
HERPUD1, HGS, HIF1A, HIPK2, HK2, HMGB1, HMSD, HNRNPA1, HNRNPA2B1, HNRNPM, HPGDS, HPRT1, HRAS, HSP90AA1, HSP90AB1, HSP90B1, HSPA14, HSPA1A, HSPA4, HSPA5, HSPA8, HSPA9, HSPB8, HSPBP1, HSPD1,
HSPG2, HTT, HUNK, ICAM1, ICOS, IDO1, IFI16, IFI27, IFI35, IFI44, IFI44L, IFIH1, IFIT1, IFIT1B, IFIT2, IFIT3, IFIT5, IFITM1, IFITM3, IFNA1, IFNA13, IFNA17, IFNA2, IFNA21, IFNA4,
IFNA6, IFNAR1, IFNAR2, IFNB1, IFNG, IFNGR1, IFNGR2, IFNK, IFNL1, IFNL2, IFNL3, IFNLR1, IFRD1, IFT54, IGDCC3, IGF1, IGF2, IGHV3-11, IGHV3-15, IGHV3-43D, IGHV4-38-2, IGLL5, IKBKB, IKBKE, IKBKG,
IL10, IL10RB, IL13, IL15, IL16, IL17A, IL17RA, IL18, IL18R1, IL1A, IL1B, IL1R1, IL1RN, IL2, IL2RA, IL2RB, IL33, IL36A, IL36B, IL36G, IL36RN, IL37, IL38, IL4, IL5,
IL6, ILK, ILKAP, INHA, INHBA, INHBB, INHBC, INHBE, INPP5B, INPP5D, INPP5E, INPP5J, INPP5K, INPPL1, INS, INS-IGF2, INSIG1, IQCB1, IRAK1, IRAK2, IRAK3, IRAK4, IRF1, IRF2, IRF3,
IRF4, IRF5, IRF6, IRF7, IRF8, IRF9, IRGM, IRS1, IRS2, IRS4, ISG15, ISG20, ISG20L2, ITCH, ITGAM, ITGAX, ITPKB, ITPKC, ITSN1, ITSN2, JAK1, JAK2, JUN, KAT2A, KAT2B,
KAT5, KCNA2, KDM6A, KDM6B, KDR, KEAP1, KIAA1614, KIDINS220, KIF11, KIF15, KIF16B, KIF26A, KIF2A, KIF2B, KIF3B, KIF4B, KIF5B, KIT, KLHDC1, KLHDC10, KLHDC2, KLHDC9, KLRK1, KNDC1, KPNA1,
KPNA4, KRAS, KRT37, LAMP1, LAMP2, LAMTOR3, LARP7, LATS2, LDHB, LDLR, LEFTY1, LEFTY2, LEMD3, LGALS3, LGALS4, LGALS8, LGALS9, LGALS9B, LGALS9C, LIG3, LIG4, LILRA4, LIN28B, LMNA, LMNB1,
LMOD1, LNX1, LNX2, LOC102724560, LONRF2, LONRF3, LRCH4, LRGUK, LRIT1, LRIT3, LRP12, LRRC1, LRRC7, LRRFIP1, LRRK2, LRSAM1, LSM14A, LSP1, LTBR, LXN, LY6G6D, LY9, LY96, LZTR1, MADCAM1,
MAGI1, MAGI3, MALT1, MAP1A, MAP1LC3A, MAP1LC3B, MAP1LC3C, MAP2K1, MAP2K2, MAP2K3, MAP2K4, MAP2K5, MAP2K6, MAP2K7, MAP3K1, MAP3K14, MAP3K15, MAP3K2, MAP3K3, MAP3K5, MAP3K6, MAP3K7, MAP3K8, MAPK1, MAPK11,
MAPK12, MAPK13, MAPK14, MAPK15, MAPK3, MAPK4, MAPK6, MAPK7, MAPK8, MAPK9, MAPT, MARCHF5, MARCHF7, MARK2, MATR3, MAVS, MBP, MCL1, MCM2, MCM6, MCRS1, MDM2, MED15, MED17, MED23,
MED4, MEF2D, MEFV, MELK, MEX3C, MFN1, MFN2, MFSD1, MGAM, MGST1, MIB1, MIB2, MICU2, MID2, MKKS, MLEC, MLH1, MLLT3, MMP9, MMUT, MNDA, MON2, MORC3, MPDZ, MRAS,
MRE11, MRPL16, MSH2, MSH6, MSTN, MTMR3, MTMR6, MTOR, MTPAP, MX1, MX2, MYC, MYD88, MYOC, MYOD1, MYOM2, MYSM1, NAIP, NBR1, NCAM1, NCAM2, NCK1, NCKAP1, NCOR1, NDFIP1,
NDUFA6, NEDD4, NEDD8, NEK1, NEMF, NF1, NFATC1, NFE2L2, NFKB1, NFKB2, NFKBIA, NFKBIB, NFKBIE, NFKBIZ, NFYB, NGF, NHERF1, NHERF2, NHERF4, NIM1K, NLRC3, NLRC4, NLRC5, NLRP1, NLRP11,
NLRP12, NLRP3, NLRP4, NLRP6, NLRP7, NLRX1, NME8, NOC3L, NOD1, NOD2, NODAL, NOP53, NOS2, NOTCH1, NR0B2, NR2C2, NR3C1, NRAS, NT5C, NTF3, NTF4, NUBP2, NUMB, NUMBL, NUP153,
OAS1, OAS2, OAS3, OASL, OCA2, OCRL, OGT, OPA1, OPTN, OS9, OSBPL11, OTUB1, OTUB2, OTUD5, OTUD7B, OTULIN, PABPC1, PAG1, PAK1, PAK2, PAK3, PAK4, PAK5, PAPLN, PARD3,
PARD3B, PARD6A, PARD6B, PARD6G, PARK7, PARL, PARP12, PASK, PATJ, PAX8, PBRM1, PBXIP1, PCBP2, PCF11, PCNP, PDCD1LG2, PDE3B, PDE6B, PDGFRB, PDHX, PDK2, PDLIM2, PDP1, PDP2, PDPK1,
PDZD11, PDZD2, PDZD7, PDZK1, PEBP1, PELI1, PELI2, PELI3, PEPD, PFN1, PGGT1B, PGLYRP1, PGR, PHF20, PHF5A, PHLPP2, PI3, PI4KB, PIAS1, PIAS4, PIDD1, PIGA, PIK3AP1, PIK3C2A, PIK3C2B,
PIK3C2G, PIK3C3, PIK3CA, PIK3CB, PIK3CD, PIK3CG, PIK3R4, PIKFYVE, PIM1, PIM2, PIM3, PINK1, PJA2, PKLR, PKM, PLA2G4A, PLCB1, PLCB2, PLCB3, PLCB4, PLCD1, PLCD3, PLCD4, PLCE1, PLCG1,
PLCG2, PLCH1, PLCH2, PLCL1, PLCL2, PLCZ1, PLEK, PLK1, PLP2, PML, PNISR, POLR2B, POLR3B, POTEF, PP2D1, PPARG, PPARGC1A, PPARGC1B, PPEF1, PPEF2, PPIA, PPM1A, PPM1B, PPM1D, PPM1E,
PPM1F, PPM1G, PPM1K, PPM1L, PPM1N, PPP1CA, PPP1CB, PPP1CC, PPP1R12A, PPP1R15A, PPP2CA, PPP2CB, PPP2R3C, PPP2R5A, PPP2R5B, PPP2R5C, PPP2R5D, PPP2R5E, PPP3CA, PPP3CB, PPP3CC, PPP3R1, PPP4C, PPP5C, PPP5D1P,
PPP6C, PPTC7, PQBP1, PRDM1, PRDM10, PRF1, PRKAA1, PRKAA2, PRKAB1, PRKCA, PRKCB, PRKCG, PRKCSH, PRKDC, PRKN, PRKRA, PRRT2, PRSS57, PSEN1, PSEN2, PSMA5, PSMA6, PSMA7, PSMC6, PSMD1,
PSMD10, PTEN, PTGS2, PTK2, PTK2B, PTK6, PTPA, PTPN1, PTPN11, PTPN12, PTPN13, PTPN14, PTPN18, PTPN2, PTPN20, PTPN21, PTPN22, PTPN23, PTPN3, PTPN4, PTPN5, PTPN6, PTPN7, PTPN9, PTPRA,
PTPRB, PTPRC, PTPRD, PTPRE, PTPRF, PTPRG, PTPRH, PTPRJ, PTPRK, PTPRM, PTPRN, PTPRN2, PTPRO, PTPRQ, PTPRR, PTPRS, PTPRT, PTPRU, PTPRZ1, PUM1, PUM2, PXN, PYCARD, PYDC1, PYHIN1,
RAB11A, RAB11B, RAB11FIP3, RAB11FIP4, RAB12, RAB14, RAB1A, RAB20, RAB21, RAB25, RAB2A, RAB2B, RAB30, RAB39A, RAB39B, RAB42, RAB4A, RAB4B, RAB5A, RAB7A, RAB7B, RAB8A, RAB8B, RAB9A, RABEPK,
RABGEF1, RABGGTB, RABL2A, RABL2B, RAC1, RAC2, RAC3, RAD51, RAD51B, RAD51C, RAD51D, RAF1, RAG1, RALA, RALB, RALBP1, RALGDS, RALGPS1, RALGPS2, RANBP2, RAP1A, RAP1B, RAP2A, RAP2B, RAP2C,
RAPGEF1, RARA, RASD1, RASD2, RASGRP1, RASGRP2, RASGRP3, RASL10A, RASL10B, RASL11A, RASL11B, RASL12, RASSF1, RASSF3, RASSF5, RB1CC1, RBCK1, RBM25, RCHY1, REL, RELA, RELB, RELCH, REM1, REM2,
RERG, RERGL, RESP18, RFC2, RFC5, RGL2, RGS1, RGS10, RGS11, RGS12, RGS13, RGS14, RGS16, RGS17, RGS18, RGS19, RGS2, RGS20, RGS21, RGS3, RGS4, RGS5, RGS6, RGS7, RGS8,
RGS9, RHBDF2, RHBDL3, RHEB, RHEBL1, RHOA, RHOB, RHOBTB1, RHOBTB2, RHOBTB3, RHOC, RHOD, RHOF, RHOG, RHOH, RHOJ, RHOQ, RHOT1, RHOT2, RHOU, RHOV, RICTOR, RIGI, RIOK2, RIOK3,
RIPK1, RIPK2, RIT1, RIT2, RNASEH2A, RNASEH2B, RNASEH2C, RNASEL, RND1, RND2, RND3, RNF11, RNF112, RNF125, RNF128, RNF13, RNF135, RNF138, RNF166, RNF185, RNF26, RNF31, RNF41, RNF5, ROBO3,
RPAP3, RPL10, RPL10L, RPL11, RPL7, RPS27A, RPS5, RPS6, RPS6KA1, RPS6KA2, RPS6KA3, RPS6KB1, RPTOR, RRAD, RRAS, RRAS2, RSAD2, RUBCN, S100B, SAMD5, SAMHD1, SAMSN1, SARM1, SASH1, SASH3,
SCN4A, SCRIB, SCYL2, SDHC, SEC61A1, SEC61B, SEC63, SELE, SELL, SEMA4F, SERPINB1, SERPINB6, SETDB1, SETX, SFN, SFPQ, SGK1, SGK3, SH2D1A, SH2D1B, SH2D3A, SH2D3C, SH3PXD2A, SH3PXD2B, SHANK1,
SHANK2, SHARPIN, SHC1, SHC2, SHC3, SHC4, SHOC2, SIGIRR, SIGLEC1, SIGMAR1, SIKE1, SIL1, SIRT1, SIX6, SKP1, SLAMF1, SLC11A1, SLC11A2, SLC12A2, SLC15A4, SLC25A32, SLC2A1, SLC2A13, SLC2A4, SLC2A6,
SLC2A9, SLC35A1, SLC4A8, SLC5A3, SLC9A1, SLC9C1, SLK, SLMAP, SMAD1, SMAD2, SMAD4, SMAD5, SMAD6, SMAP1, SMARCC1, SMARCC2, SMCR8, SMG1, SMURF1, SNAP23, SNAP25, SNAP29, SNAP47, SNRNP200, SNX2,
SOCS1, SOCS2, SOCS3, SOCS5, SOCS6, SOCS7, SOD1, SOS1, SOS2, SP100, SP3, SPECC1, SPEN, SPG11, SPG7, SPON1, SPP1, SPRED2, SQSTM1, SRBD1, SRC, SREK1, SRSF1, SSR2, ST6GALNAC5,
STAM, STAM2, STAT1, STAT2, STAT3, STAT4, STAT5A, STAT5B, STAT6, STING1, STK11, STK11IP, STK32C, STK33, STK40, STUB1, STX11, STX12, STX17, STX19, STX3, STXBP3, SUGT1, SUMO1, SYK,
SYNJ1, SYNJ2, SYNJ2BP, SYNRG, SYVN1, TAB1, TAB2, TAB3, TAF6, TAF7, TAF7L, TAMALIN, TANK, TARDBP, TAX1BP1, TBC1D15, TBC1D17, TBKBP1, TBP, TBPL1, TCF3, TECPR1, TFAM, TFEB, TFRC,
TGFB1, TGFB2, TGFB3, TGOLN2, TIA1, TICAM1, TICAM2, TIE1, TIFA, TIMELESS, TIPE2, TIRAP, TKFC, TLR1, TLR10, TLR2, TLR3, TLR4, TLR5, TLR6, TLR7, TLR8, TLR9, TLX1, TMBIM1,
TMBIM4, TMCO1, TMED5, TMED7, TMEM106B, TMEM263, TMEM59, TMX1, TNF, TNFAIP3, TNFRSF10A, TNFRSF10D, TNFRSF11A, TNFRSF13C, TNFRSF19, TNFRSF1A, TNFRSF1B, TNFRSF25, TNFRSF4, TNFSF10, TNFSF11, TNFSF13B, TNIP1, TNIP2, TNK2,
TNNT1, TNS1, TOLLIP, TOMM20, TOMM70, TOP1, TP53, TP53BP1, TP53RK, TRADD, TRAF1, TRAF2, TRAF3, TRAF3IP2, TRAF3IP3, TRAF4, TRAF5, TRAF6, TRAF7, TRAFD1, TRAIP, TRAP1, TRAPPC11, TRAT1, TREX1,
TRIB1, TRIB2, TRIB3, TRIL, TRIM10, TRIM11, TRIM13, TRIM14, TRIM17, TRIM21, TRIM22, TRIM23, TRIM24, TRIM25, TRIM26, TRIM27, TRIM28, TRIM29, TRIM31, TRIM32, TRIM33, TRIM35, TRIM38, TRIM4, TRIM41,
TRIM44, TRIM5, TRIM56, TRIM59, TRIM6, TRIM63, TRIM65, TRIM68, TRIM69, TRIM8, TRIM9, TRPA1, TRRAP, TSC2, TSG101, TSSK1B, TSSK2, TSSK3, TSSK4, TSSK6, TUBA4A, TUBGCP2, TWIST1, TXLNA, TXLNB,
TXLNG, TXNDC9, TYK2, TYROBP, UAP1, UAP1L1, UBA1, UBA3, UBA52, UBA7, UBASH3A, UBASH3B, UBB, UBBP4, UBC, UBD, UBE2A, UBE2B, UBE2C, UBE2D1, UBE2D2, UBE2D3, UBE2D4, UBE2E1, UBE2E2,
UBE2E3, UBE2G1, UBE2I, UBE2J1, UBE2K, UBE2L3, UBE2L6, UBE2N, UBE2O, UBE2R2, UBE2S, UBE2T, UBE2U, UBE2V1, UBE2W, UBE2Z, UBE3A, UBE3C, UBQLN1, UBQLN2, UBQLN4, UBR4, UBR5, UBTF, UBXN1,
UBXN4, UCKL1, UGP2, ULK1, ULK2, UNC93B1, USH1C, USP14, USP15, USP18, USP2, USP20, USP25, USP3, USP30, USP32, USP33, USP38, USP4, USP7, USP8, UVRAG, UXT, VAMP1, VAMP3,
VAMP7, VAMP8, VAPA, VAPB, VASP, VAV1, VAV2, VAV3, VCAM1, VCL, VCP, VDAC1, VEGFA, VPREB1, VPS35, VPS37C, VPS4B, WAS, WASL, WDFY2, WDFY3, WDR36, WDR4, WDR41, WDR45B,
WDR64, WDTC1, WEE1, WHRN, WIPI1, WIPI2, XBP1, XIAP, XPO1, XPOT, XRCC3, XRCC5, XRCC6, YAP1, YIPF4, YME1L1, YOD1, YWHAB, YWHAE, YWHAG, YWHAH, YWHAQ, YWHAZ, YY1, ZAP70,
ZBP1, ZC3H12A, ZC3H7A, ZC3HAV1, ZDHHC1, ZDHHC17, ZDHHC19, ZFYVE1, ZFYVE19, ZMPSTE24, ZNF236, ZNF436, ZNF44, ZNF501, ZNF569, ZNF622, ZNF624, ZNF629
